positive regulation of MDA-5 signaling pathway
Rattus norvegicus, Gene Ontology annotations

Any process that activates or increases the frequency, rate or extent of MDA-5 signaling pathway.

Identifier: GO:1900245
Synonyms: positive regulation of IFIH1 signaling pathway; positive regulation of MDA-5 signalling pathway; positive regulation of melanoma differentiation-associated gene 5 signaling pathway; up regulation of IFIH1 signaling pathway; up regulation of MDA-5 signaling pathway; up regulation of melanoma differentiation-associated gene 5 signaling pathway
Parent terms: is a positive regulation of immune effector process; is a regulation of MDA-5 signaling pathway; is a positive regulation of pattern recognition receptor signaling pathway; is a positive regulation of intracellular signal transduction
Regulates: positively regulates MDA-5 signaling pathway
Aspect: biological process
Evidence codes: IEA electronic annotation; ISO sequence orthology

Genes annotated directly (2):
- Ankrd17 (ankyrin repeat domain 17): involved in, IEA; ISO
- Dhx58 (DEXH-box helicase 58): involved in, IEA; ISO

Genes annotated directly: involved in, ISO (5):
- Ddx60 (DEXD/H-box helicase 60)
- Usp17l8 (ubiquitin specific peptidase 17 like family member 8)
- Usp17la (ubiquitin specific peptidase 17-like A)
- Usp17la2 (ubiquitin specific peptidase 17-like a2)
- Usp17lh (ubiquitin specific peptidase 17 like H)
